Organism: Saccharomyces cerevisiae S288C
Source: Alliance of Genome Resources disease annotations
Evidence codes: IEA electronic annotation; ISS sequence or structural similarity

Associated genes (195):
- ATP7: marker via orthology, IEA based on Atp5pd (Rno)
- HMG2: implicated via orthology, IEA based on HMGCR (Hsa), Hmgcr (Rno)
- HEM1: marker via orthology, IEA based on Alas1 (Rno)
- EFT2: marker via orthology, IEA based on Eef2 (Rno)
- YMR085W: marker via orthology, IEA based on Gfpt1 (Rno)
- RAD10: marker via orthology, IEA based on Ercc1 (Rno)
- ARG1: marker via orthology, IEA based on Ass1 (Rno)
- MHT1: marker via orthology, IEA based on Mtr (Rno)
- YCF1: marker via orthology, IEA based on Abcc2 (Rno), Abcc3 (Rno)
- VPS30: marker via orthology, IEA based on Becn1 (Rno)
- LYS20: marker via orthology, IEA based on Hmgcl (Rno)
- GUA1: marker via orthology, IEA based on Gmps (Rno)
- MRK1: marker via orthology, IEA based on Gsk3a (Rno)
- UGA1: implicated via orthology, IEA based on Abat (Rno)
- ECM38: marker via orthology, IEA based on GGT1 (Hsa), Ggt1 (Rno)
- CLB6: marker via orthology, IEA based on Ccnb1 (Rno)
- ECM21: marker via orthology, IEA based on Txnip (Rno)
- CLB3: marker via orthology, IEA based on Ccnb1 (Rno)
- MET13: implicated via orthology, IEA based on MTHFR (Hsa) | marker via orthology, IEA based on Mthfr (Rno)
- CSR2: marker via orthology, IEA based on Txnip (Rno)
- GLO1: implicated via orthology, IEA based on GLO1 (Hsa)
- PTC5: marker via orthology, IEA based on Pdp2 (Rno)
- NOP13: marker via orthology, IEA based on Hnrnpa2b1 (Rno)
- TRX2: marker via orthology, IEA based on Txn1 (Rno)
- XYL2 (D-xylulose reductase XYL2): marker via orthology, IEA based on Sord (Rno)
- ERG11: marker via orthology, IEA based on Cyp51 (Rno)
- ATP2: marker via orthology, IEA based on Atp5f1b (Rno)
- HEK2: implicated via orthology, IEA based on Hnrnpk (Rno)
- TPI1: marker via orthology, IEA based on Tpi1 (Rno)
- TDH2: marker via orthology, IEA based on Gapdh (Rno)
- LTP1 (tyrosine protein phosphatase LTP1): implicated via orthology, IEA based on ACP1 (Hsa)
- MIP1: marker via orthology, IEA based on Polg (Rno)
- YBR053C: marker via orthology, IEA based on Rgn (Rno)
- CIT1: marker via orthology, IEA based on Cs (Rno)
- CLB1: marker via orthology, IEA based on Ccnb1 (Rno)
- FRE8 (putative ferric-chelate reductase): marker via orthology, IEA based on Cybb (Rno), Nox4 (Rno)
- LYS21: marker via orthology, IEA based on Hmgcl (Rno)
- ARC18: marker via orthology, IEA based on ARPC3 (Hsa)
- CTT1: marker via orthology, IEA based on Cat (Rno)
- HSP82 (Hsp90 family chaperone HSP82): marker via orthology, IEA based on Hsp90aa1 (Rno)
- FKH1: marker via orthology, IEA based on Foxa3 (Rno)
- FUS3: implicated via orthology, IEA based on Mapk1 (Rno), Mapk3 (Rno) | marker via orthology, IEA based on Mapk1 (Rno)
- CLB2: marker via orthology, IEA based on Ccnb1 (Rno)
- CPA2: marker via orthology, IEA based on Cps1 (Rno)
- PKC1: marker via orthology, IEA based on Prkcb (Rno), Prkcd (Rno), Prkci (Rno)
- OSH2: implicated via orthology, IEA based on Osbp (Rno)
- CTA1: marker via orthology, IEA based on Cat (Rno)
- AQY1: marker via orthology, IEA based on Aqp1 (Rno), Aqp2 (Rno), Aqp4 (Rno)
- ERG13: marker via orthology, IEA based on Hmgcs1 (Rno), Hmgcs2 (Rno)
- FOL2: marker via orthology, IEA based on Gch1 (Rno)
- PRE3: marker via orthology, IEA based on Psmb9 (Rno)
- EFT1: marker via orthology, IEA based on Eef2 (Rno)
- BPT1: marker via orthology, IEA based on Abcc2 (Rno), Abcc3 (Rno)
- SNF1: implicated via orthology, IEA based on Prkaa1 (Rno) | marker via orthology, IEA based on Prkaa2 (Rno)
- ALY2: marker via orthology, IEA based on Txnip (Rno)
- YPR1: marker via orthology, IEA based on Akr1b1 (Rno)
- RHO1: implicated via orthology, IEA based on Rhoa (Rno)
- SOR1: marker via orthology, IEA based on Sord (Rno)
- URA3: marker via orthology, IEA based on Umps (Rno)
- HEM3: marker via orthology, IEA based on Hmbs (Rno)
- SOR2: marker via orthology, IEA based on Sord (Rno)
- MET12: marker via orthology, IEA based on Mthfr (Rno) | implicated via orthology, IEA based on MTHFR (Hsa)
- ADE6: marker via orthology, IEA based on Pfas (Rno)
- ABF2 (DNA-binding protein ABF2): marker via orthology, IEA based on Hmgb1 (Rno)
- RIM8: marker via orthology, IEA based on Txnip (Rno)
- CAT2: marker via orthology, IEA based on Chat (Rno)
- GPH1: implicated via orthology, IEA based on Pygm (Rno)
- PAH1: marker via orthology, IEA based on Lpin1 (Rno)
- ADP1: marker via orthology, IEA based on Abcg2 (Rno)
- ATG7: marker via orthology, IEA based on Atg7 (Rno)
- NSR1: marker via orthology, IEA based on Hnrnpa2b1 (Rno)
- FRE5: marker via orthology, IEA based on Cybb (Rno), Nox4 (Rno)
- VVS1: marker via orthology, IEA based on SLC2A1 (Hsa), SLC2A3 (Hsa), Slc2a1 (Rno), Slc2a2 (Rno), Slc2
- SGV1: marker via orthology, IEA based on Cdk9 (Rno)
- OPI3: marker via orthology, IEA based on Pemt (Rno)
- KEX2: marker via orthology, IEA based on Pcsk1 (Rno); IEA based on Furin (Rno)
- HCM1: marker via orthology, IEA based on Foxa2 (Rno)
- TEP1: marker via orthology, IEA based on Pten (Rno)
- LTE1: marker via orthology, IEA based on Rasgrf1 (Rno)
- NPP2: marker via orthology, IEA based on Enpp2 (Rno) | implicated via orthology, IEA based on ENPP1 (Hsa)
- BI4: marker via orthology, IEA based on Mt-cyb (Rno)
- TOR1: implicated via orthology, IEA based on MTOR (Hsa), Mtor (Rno)
- DUT1: implicated via orthology, IEA based on DUT (Hsa)
- PTP3: implicated via orthology, IEA based on PTPRD (Hsa) | marker via orthology, IEA based on Ptpru (Rno)
- STE4: implicated via orthology, IEA based on GNB3 (Hsa)
- ARE1 (sterol acyltransferase): implicated via orthology, IEA based on Soat2 (Rno)
- IZH1: implicated via orthology, IEA based on Adipor2 (Rno)
- NSG1: marker via orthology, IEA based on Insig2 (Rno)
- STE23: marker via orthology, IEA based on Ide (Rno)
- TOM40: marker via orthology, IEA based on Tomm40 (Rno)
- TIM44: marker via orthology, IEA based on Timm44 (Rno)
- YMR084W: marker via orthology, IEA based on Gfpt1 (Rno)
- TYE7 (Tye7p): marker via orthology, IEA based on Srebf1 (Rno)
- ZWF1: implicated via orthology, IEA based on G6PD (Hsa) | marker via orthology, IEA based on G6pd (Rno)
- ECM14: marker via orthology, IEA based on CPB2 (Hsa)
- GLR1 (glutathione-disulfide reductase GLR1): marker via orthology, IEA based on GSR (Hsa), Gsr (Rno)
- SIR2: marker via orthology, IEA based on Sirt1 (Rno) | implicated, ISS based on SIRT1 (Hsa) PMID:24349441
- TOM70 (protein channel TOM70): marker via orthology, IEA based on Tomm70 (Rno)
- OGG1: marker via orthology, IEA based on Ogg1 (Rno)
- HST1: marker via orthology, IEA based on Sirt1 (Rno)
- GUK1 (guanylate kinase): marker via orthology, IEA based on Guk1 (Rno)
- KSS1: marker via orthology, IEA based on Mapk1 (Rno) | implicated via orthology, IEA based on Mapk1 (Rno), Mapk3 (Rno)
- FAA3: marker via orthology, IEA based on Acsl3 (Rno)
- GLK1: implicated via orthology, IEA based on GCK (Hsa), Gck (Rno)
- SCH9: marker via orthology, IEA based on Akt1 (Rno)
- ENO1: marker via orthology, IEA based on Eno2 (Rno)
- GLN1: marker via orthology, IEA based on Glul (Rno)
- RPD3: marker via orthology, IEA based on Hdac1 (Rno), Hdac2 (Rno)
- TOR2: implicated via orthology, IEA based on MTOR (Hsa), Mtor (Rno)
- ADE12 (adenylosuccinate synthase): marker via orthology, IEA based on Adss1 (Rno)
- HEM2: marker via orthology, IEA based on ALAD (Hsa), Alad (Rno) | implicated via orthology, IEA based on Alad (Rno)
- AAH1: marker via orthology, IEA based on Ada (Rno)
- ROD1: marker via orthology, IEA based on Txnip (Rno)
- GAT1: marker via orthology, IEA based on Gata4 (Rno)
- CYS4: marker via orthology, IEA based on Cbs (Rno)
- LDB19 (Ldb19p): marker via orthology, IEA based on Txnip (Rno)
- CAR1: marker via orthology, IEA based on Arg1 (Rno), Arg2 (Rno)
- POR1 (porin POR1): marker via orthology, IEA based on Vdac1 (Rno)
- NPP1: marker via orthology, IEA based on Enpp2 (Rno) | implicated via orthology, IEA based on ENPP1 (Hsa)
- EMI2: implicated via orthology, IEA based on GCK (Hsa), Gck (Rno)
- ROG3: marker via orthology, IEA based on Txnip (Rno)
- TDH1: marker via orthology, IEA based on Gapdh (Rno)
- PLC1: marker via orthology, IEA based on Plcb3 (Rno), Plcg1 (Rno)
- CLB4: marker via orthology, IEA based on Ccnb1 (Rno)
- RFX1: implicated via orthology, IEA based on RFX6 (Hsa)
- ADE4: marker via orthology, IEA based on Ppat (Rno)
- PYK2: marker via orthology, IEA based on Pklr (Rno)
- HXK1: implicated via orthology, IEA based on GCK (Hsa), Gck (Rno)
- POR2: marker via orthology, IEA based on Vdac1 (Rno)
- STE6: implicated via orthology, IEA based on Abcb1b (Rno), Abcb4 (Rno) | marker via orthology, IEA based on Abcb1b (Rno)
- PTP1: implicated via orthology, IEA based on PTPN22 (Hsa); IEA based on PTPRD (Hsa) | marker via orthology, IEA based on PTPN1 (Hsa)
- TOM71: marker via orthology, IEA based on Tomm70 (Rno)
- HSP60: marker via orthology, IEA based on Hspd1 (Rno)
- COB: marker via orthology, IEA based on Mt-cyb (Rno)
- GCY1: marker via orthology, IEA based on Akr1b1 (Rno)
- YLL053C: marker via orthology, IEA based on Aqp1 (Rno), Aqp2 (Rno)
- SOD1 (superoxide dismutase SOD1): marker via orthology, IEA based on Sod1 (Rno)
- CYC8: marker via orthology, IEA based on Kdm6a (Rno)
- FAA2: marker via orthology, IEA based on Acsl6 (Rno)
- ADO1: marker via orthology, IEA based on Adk (Rno)
- ARG3 (ornithine carbamoyltransferase): marker via orthology, IEA based on Otc (Rno)
- CTK2: marker via orthology, IEA based on Ccnt1 (Rno)
- FUR1: marker via orthology, IEA based on Uprt (Rno)
- ALY1: marker via orthology, IEA based on Txnip (Rno)
- URA1: marker via orthology, IEA based on Dhodh (Rno)
- NCR1: marker via orthology, IEA based on Npc1l1 (Rno)
- POT1: marker via orthology, IEA based on Acaa1a (Rno)
- TDH3: marker via orthology, IEA based on Gapdh (Rno)
- OLE1: marker via orthology, IEA based on Scd (Rno)
- CIT3: marker via orthology, IEA based on Cs (Rno)
- NSG2: marker via orthology, IEA based on Insig2 (Rno)
- TRX1: marker via orthology, IEA based on Txn1 (Rno)
- TRX3: marker via orthology, IEA based on Txn1 (Rno)
- BI2: marker via orthology, IEA based on Mt-cyb (Rno)
- EST2: marker via orthology, IEA based on Tert (Rno)
- SNF2: marker via orthology, IEA based on Smarca4 (Rno)
- ARE2: implicated via orthology, IEA based on Soat2 (Rno)
- SOD2: marker via orthology, IEA based on Sod2 (Rno)
- FUN26: marker via orthology, IEA based on Slc29a1 (Rno)
- APT2 (adenine phosphoribosyltransferase APT2): marker via orthology, IEA based on Aprt (Rno)
- RLM1: marker via orthology, IEA based on Mef2a (Rno), Mef2c (Rno)
- URA2: marker via orthology, IEA based on Cad (Rno)
- HSC82: marker via orthology, IEA based on Hsp90aa1 (Rno)
- CIT2 (citrate (Si)-synthase CIT2): marker via orthology, IEA based on Cs (Rno)
- APT1: marker via orthology, IEA based on Aprt (Rno)
- HMX1: marker via orthology, IEA based on Hmox1 (Rno)
- ATP1: marker via orthology, IEA based on Atp5f1a (Rno)
- GZF3: marker via orthology, IEA based on Gata4 (Rno)
- DAS2: marker via orthology, IEA based on Uck2 (Rno)
- BCK1 (mitogen-activated protein kinase kinase kinase BCK1): marker via orthology, IEA based on Map3k8 (Rno)
- FAA4 (long-chain fatty acid-CoA ligase FAA4): marker via orthology, IEA based on Acsl3 (Rno)
- HXK2: implicated via orthology, IEA based on GCK (Hsa), Gck (Rno)
- YOL075C: marker via orthology, IEA based on Abcg5 (Rno), Abcg8 (Rno)
- PAA1: marker via orthology, IEA based on Aanat (Rno)
- FZO1: marker via orthology, IEA based on Mfn2 (Rno)
- ADE13: marker via orthology, IEA based on Adsl (Rno)
- IZH3: implicated via orthology, IEA based on Adipor2 (Rno)
- CDC19: marker via orthology, IEA based on Pklr (Rno)
- GPA2: marker via orthology, IEA based on Gnat1 (Rno), Gnat3 (Rno)
- FAA1: marker via orthology, IEA based on Acsl3 (Rno)
- GPA1: marker via orthology, IEA based on Gnat1 (Rno), Gnat3 (Rno)
- RAD1: marker via orthology, IEA based on Ercc4 (Rno)
- GTT2: implicated via orthology, IEA based on GSTT1 (Hsa)
- GFA1: marker via orthology, IEA based on Gfpt1 (Rno)
- SMP1: marker via orthology, IEA based on Mef2a (Rno), Mef2c (Rno)
- CLB5: marker via orthology, IEA based on Ccnb1 (Rno)
- HMG1: implicated via orthology, IEA based on HMGCR (Hsa), Hmgcr (Rno)
- BI3: marker via orthology, IEA based on Mt-cyb (Rno)
- AIM14: marker via orthology, IEA based on Cybb (Rno), Nox4 (Rno)
- VPS73: marker via orthology, IEA based on SLC2A1 (Hsa), SLC2A3 (Hsa), Slc2a1 (Rno), Slc2a2 (Rno), Slc2
- STH1: marker via orthology, IEA based on Smarca4 (Rno)
- RIM11: marker via orthology, IEA based on Gsk3a (Rno)
- NMA111 (Nma111p): marker via orthology, IEA based on HTRA1 (Hsa)
- ARA1: marker via orthology, IEA based on Akr1b1 (Rno)
- SWH1: implicated via orthology, IEA based on Osbp (Rno)

Further genes annotated to more specific terms (85):
BOR1, IFA38, ALD2, LAG1, PMC1, ALT1, MRL1, CRN1, SSE1, SSP120, ALD5, ATG8, PPH21, COX2, SSO2, TUM1, SSA3, SDH2, IRC21, ELO2, SMF2, SSD1, SSA1, YHP1, ULP1,
ALT2, ALD4, ATG26, YUH1, CCH1, NPL3, ELO1, YFH1, HMS1, PIG2, GYL1, PCP1, DAP2, HST2, CMD1, SPO20, ERG2, SMF3, SPT15, CAK1, YJR096W, YOS1, SMF1, SGF29, LCB4,
GUT2, YIP1, FPS1, SSA2, ELO3, CTS2, HOG1, AQY3, GIP2, GSP1, IRC24, PPH22, KIN28, LCB5, FMS1, SMC1, SEC9, HOS2, GLC7, SSE2, RHB1, ALD6, YVC1, NTF2, ALD3,
SSO1, NRE1, ARG4, GSP2, DNM1, VMR1, SSA4, STE24, PEP8, SUB2

Disease: diabetes mellitus
A glucose metabolism disease that is characterized by chronic hyperglycaemia with disturbances of carbohydrate, fat and protein metabolism resulting from defects in insulin secretion, insulin action, or both.
Identifier: DOID:9351
Synonyms: diabetes
Parent terms: is a endocrine system disease; is a glucose metabolism disease
Child terms with annotated genes: maturity-onset diabetes of the young (5); microcephaly, epilepsy, and diabetes syndrome (2); pancreatic hypoplasia-diabetes-congenital heart disease syndrome (2); gestational diabetes (9); prediabetes syndrome (3); neonatal diabetes mellitus (5); Diabetes Complications (61); type 2 diabetes mellitus (146); type 1 diabetes mellitus (31)
